# Lung_Landi10_15genes

Organism: Homo sapiens
Source: GeneSigDB
Tissue: Lung
Study organism: Human
Platform: miRNA Array
Source paper: PMID 20068076, SuppTable9b1

SuppTable 9b: MicroRNAs associated with mortality risk for adenocarcinoma (All stages global p=0.27; early stages global p=0.20 for unadjusted analyses)

Genes (15):
- MIR107 (microRNA 107)
- MIR19A (microRNA 19a)
- MIR661 (microRNA 661)
- MIR181A1 (microRNA 181a-1)
- MIR222 (microRNA 222)
- MIR20B (microRNA 20b)
- MIR564 (microRNA 564)
- MIR103A1 (microRNA 103a-1)
- MIR34B (microRNA 34b)
- MIR92B (microRNA 92b)
- MIR449A (microRNA 449a)
- MIR92A1 (microRNA 92a-1)
- MIR34C (microRNA 34c)
- MIR194-1 (microRNA 194-1)
- MIR25 (microRNA 25)
